Phenotype: Small fontanelle
Species: Homo sapiens
Database: Human Phenotype Ontology gene annotations
Description: A fontanelle that is small for age.
Identifier: HP:0005486
Synonyms: Little fontanelle; Microfontanelle; Small soft spot
Parent terms: is a Abnormal fontanelle morphology

Genes with this phenotype in their diseases (1):
- RBMX (RNA binding motif protein X-linked): Severe X-linked intellectual disability, Gustavson type (ORPHA:3078, frequent)
